Organism: Homo sapiens
Source: Probes & Drugs

Targets (12):
- RAB9A (RAB9A, member RAS oncogene family): biochemical pActivity 6.25
- RELA (RELA proto-oncogene, NF-kB subunit): biochemical pActivity 4.74
- PHKA2 (phosphorylase kinase regulatory subunit alpha 2): biochemical pActivity 4.8
- NFKB1 (nuclear factor kappa B subunit 1): biochemical pActivity 4.74
- PKM (pyruvate kinase M1/2): biochemical pActivity 4.85
- ALDH1A1 (aldehyde dehydrogenase 1 family member A1): biochemical pActivity 4.6
- NPC1 (NPC intracellular cholesterol transporter 1): biochemical pActivity 6.1
- SMN1 (survival of motor neuron 1, telomeric): biochemical pActivity 5.05
- MAPT (microtubule associated protein tau): biochemical pActivity 4.9
- NPSR1 (neuropeptide S receptor 1): biochemical pActivity 5.0
- NFKB2 (nuclear factor kappa B subunit 2): biochemical pActivity 4.74
- GFER (growth factor, augmenter of liver regeneration): biochemical pActivity 5.17

Compound: PD227787
